# Demodicidosis

Organism: Homo sapiens
Source: Enrichr library Rare Diseases AutoRIF Gene Lists
Set type: genes associated with a disease
Resource: https://amp.pharm.mssm.edu/geneshot/

Genes (9):
- ALDH2 (aldehyde dehydrogenase 2 family member)
- BCR (BCR activator of RhoGEF and GTPase)
- BRAF (B-Raf proto-oncogene, serine/threonine kinase)
- CYP2E1 (cytochrome P450 family 2 subfamily E member 1)
- ITCH (itchy E3 ubiquitin protein ligase)
- MSN (moesin)
- POLI (DNA polymerase iota)
- REN (renin)
- STAT1 (signal transducer and activator of transcription 1)
